GO term: actin filament capping
Species: Arabidopsis thaliana
Database: Gene Ontology annotations
Description: The binding of a protein or protein complex to the end of an actin filament, thus preventing the addition, exchange or removal of further actin subunits.
Identifier: GO:0051693
Parent terms: is a negative regulation of actin filament depolymerization; is a negative regulation of actin filament polymerization
Child terms with annotated genes: barbed-end actin filament capping (5)
Aspect: biological process
Evidence codes: IBA biological aspect of ancestor; IDA direct assay; IEA electronic annotation; IMP mutant phenotype

Genes annotated directly (7):
- VAB2 (ATPase, V1 complex, subunit B protein): acts upstream of or within, IDA PMID:22371505 | involved in, IEA
- VLN4 (villin 4): involved in, IBA
- VAB1 (ATPase, V1 complex, subunit B protein): acts upstream of or within, IDA PMID:22371505 | involved in, IEA
- VLN5 (actin filament bundling protein P-115-ABP protein): involved in, IBA
- CPA (Subunits of heterodimeric actin filament capping protein Capz superfamily): acts upstream of or within, IMP PMID:22960908
- VAB3 (ATPase, V1 complex, subunit B protein): acts upstream of or within, IDA PMID:22371505 | involved in, IEA
- CPB (Subunits of heterodimeric actin filament capping protein Capz superfamily): acts upstream of or within, IMP PMID:22960908 | involved in, IEA

Further genes annotated to more specific terms (3):
- AFH1 (formin homology 1)
- AT2G43800 (Actin-binding FH2 (formin homology 2) family protein)
- FH19 (Actin-binding FH2 (formin homology 2) family protein)
